# gamma DNA polymerase complex

Organism: Sus scrofa
Source: Gene Ontology annotations
Aspect: cellular component
Evidence codes: IBA biological aspect of ancestor; IEA electronic annotation

A DNA polymerase complex consisting of a large subunit, responsible for the catalytic activities, and a small accessory subunit. Functions in the replication and repair of mitochondrial DNA.

Genes annotated directly (2):
- POLG2 (DNA polymerase gamma 2, accessory subunit): part of, IBA; IEA
- POLG (DNA polymerase gamma, catalytic subunit): part of, IEA; IBA

Identifier: GO:0005760
Parent terms: is a DNA polymerase complex; is a mitochondrial protein-containing complex; part of mitochondrial matrix
